sequence-specific DNA binding
Macaca mulatta, Gene Ontology annotations

Binding to DNA of a specific nucleotide composition, e.g. GC-rich DNA binding, or with a specific sequence motif or type of DNA e.g. promotor binding or rDNA binding.

Identifier: GO:0043565
Synonyms: sequence specific DNA binding
Parent terms: is a DNA binding
Child terms with annotated genes: methyl-CpG binding (22); telomeric repeat DNA binding (38); unmethylated CpG binding (6); sequence-specific single stranded DNA binding (14); sequence-specific double-stranded DNA binding (1415)
Aspect: molecular function
Further genes annotated only to more specific terms: 1035
Evidence codes: IBA biological aspect of ancestor; IEA electronic annotation; ISS sequence or structural similarity

Genes annotated directly (11):
- A0A5F8AK74: contributes to, IBA
- CBFB (core-binding factor subunit beta): contributes to, IBA; IEA
- EPAS1 (endothelial PAS domain protein 1): contributes to, IEA | enables, IEA
- ESR1 (estrogen receptor 1): enables, IEA; ISS
- HIF1A (hypoxia inducible factor 1 subunit alpha): contributes to, IEA | enables, IEA
- NEUROD1 (neuronal differentiation 1): contributes to, IEA | enables, IEA
- NLRP3 (NLR family pyrin domain containing 3): enables, IBA; ISS
- PLAGL2 (PLAG1 like zinc finger 2): enables, IEA; IBA
- PRDM5 (PR/SET domain 5): enables, IEA; IBA
- SOX9 (SRY-box transcription factor 9): enables, IEA; ISS
- TFAP2B (transcription factor AP-2 beta): enables, IEA; ISS

Genes annotated directly: enables, IEA (459):
A0A5F8ALM3, ALX4, AR, ARID5A, ARNT, ASCL1, ASCL2, ATF1, ATF2, ATF3, ATF4, ATF5, ATF6, ATF6B, ATF7, ATOH1, BACH1, BACH2, BARX2, BATF, BATF2, BATF3, BCL11B, BCL2, BCL6,
BPTF, BSX, CALCOCO1, CAMTA1, CAMTA2, CDX2, CEBPA, CEBPB, CEBPD, CEBPE, CEBPG, CLOCK, CREB1, CREB3, CREB3L1, CREB3L2, CREB3L3, CREB3L4, CREB5, CREM, CTCF, CTCFL, CUX1, CUX2, CXXC5,
DBP, DDIT3, DLX4, DMBX1, DMRT1, DMRT2, DMRTA1, DMRTA2, DMRTB1, DMRTC2, E2F1, E2F2, E2F3, E2F6, EGR1, EGR2, EGR3, EHF, ELF1, ELF2, ELF3, ELF4, ELF5, ELK1, ELK3,
ELK4, EOMES, ERF, ERFL, ERG, ESR2, ESRRA, ESRRB, ESRRG, ESX1, ETS1, ETS2, ETV1, ETV2, ETV3, ETV3L, ETV4, ETV5, ETV6, ETV7, EZH2, F7FBW6, F7HFM6, FEV, FEZF1,
FEZF2, FLI1, FOS, FOSB, FOSL1, FOSL2, FOXA1, FOXA2, FOXA3, FOXB1, FOXB2, FOXC1, FOXC2, FOXD1, FOXD2, FOXD3, FOXE1, FOXE3, FOXF1, FOXF2, FOXG1, FOXH1, FOXI1, FOXI2, FOXI3,
FOXJ1, FOXJ2, FOXJ3, FOXK1, FOXK2, FOXL2, FOXM1, FOXN1, FOXN2, FOXN3, FOXN4, FOXO1, FOXO3, FOXO4, FOXO6, FOXP1, FOXP2, FOXP3, FOXP4, FOXQ1, FOXR1, FOXR2, FOXS1, GABPA, GATA1,
GATA2, GATA3, GATA4, GATA5, GATA6, GATAD1, GATAD2A, GATAD2B, GCM2, GLI1, GLI2, GLI3, GMEB1, GMEB2, GRHL1, GRHL2, GRHL3, GSC2, GSX1, GZF1, HAND1, HAND2, HESX1, HEY2, HEYL,
HHEX, HIC1, HLF, HMBOX1, HMX3, HNF4A, HNF4G, HNRNPU, HOXA1, HOXA13, HOXA2, HOXA7, HOXB1, HOXB13, HOXB2, HOXB8, HOXD1, HSF1, HSF2, HSF4, HSF5, HSFX3, IKZF3, IKZF4, IRF1,
IRF2, IRF3, IRF4, IRF5, IRF6, IRX1, IRX2, ISL1, ISX, JDP2, JUN, JUNB, JUND, KDM6B, KLF14, KLF4, KLF5, KLF7, KLF8, LEF1, LHX2, LHX3, LHX4, LOC106993074, LOC106995433,
LOC106995434, LOC114672301, LOC114674875, LOC698459, LOC700600, LOC702793, LOC706647, LOC711652, LOC715936, LOC719262, LOC720251, LOC720434, LONP1, MAF, MAFA, MAFB, MAFF, MAFG, MAFK, MEF2A, MEIS1, MEIS2, MEN1, MEOX1, MEOX2,
MMP12, MSX1, MSX2, MTA1, MTA2, MTA3, MYF5, MYOD1, MYOG, NFATC2, NFE2, NFE2L1, NFE2L2, NFE2L3, NFIL3, NFKB1, NFYA, NFYB, NKX2-1, NKX2-5, NKX2-8, NKX3-1, NKX6-2, NKX6-3, NR1D1,
NR1D2, NR1H2, NR1H3, NR1H4, NR1I2, NR1I3, NR2C1, NR2C2, NR2E1, NR2E3, NR2F1, NR2F2, NR2F6, NR3C1, NR3C2, NR4A1, NR4A2, NR4A3, NR5A1, NR5A2, NR6A1, NRL, NSD2, PAX3, PAX6,
PAX7, PBX1, PBX2, PBX3, PBX4, PDX1, PGR, PITX2, PKNOX1, PKNOX2, PLAGL1, POLRMT, POU1F1, POU2F1, POU2F2, POU2F3, POU3F1, POU3F2, POU3F4, POU4F1, POU4F2, POU6F1, PPARA, PPARD, PPARG,
PPARGC1A, PRDM1, PRDM16, PRDM2, PRDM9, PROX1, PTF1A, RARA, RARB, RARG, RBPJ, RELA, REPIN1, RERE, REST, RFX3, RFX5, RORA, RORB, RORC, RXRA, RXRB, RXRG, SATB1, SATB2,
SCRT1, SHOX2, SIRT3, SIX1, SIX2, SIX3, SIX4, SIX5, SMAD1, SMAD3, SMAD4, SNAI1, SNAI2, SOX13, SOX17, SOX18, SOX8, SP1, SP4, SP5, SPDEF, SPI1, SPIB, SPIC, SREBF1,
SRF, STAT3, STAT5A, STAT6, SUZ12, TBX2, TBX21, TBX3, TBX5, TBXT, TCF7L2, TEF, TFAM, TFAP4, THAP1, THAP10, THAP9, THRA, THRB, TLX2, TP53BP1, TP63, TRIM24, TRPS1, TSN,
TSNAX, USF1, VDR, VENTX, VRTN, WT1, XBP1, YY1, ZBED1, ZBTB14, ZBTB18, ZBTB33, ZBTB4, ZBTB48, ZBTB49, ZBTB7A, ZGLP1, ZGPAT, ZIC3, ZKSCAN1, ZKSCAN3, ZNF140, ZNF148, ZNF174, ZNF175,
ZNF180, ZNF19, ZNF202, ZNF221, ZNF224, ZNF225, ZNF226, ZNF235, ZNF24, ZNF263, ZNF274, ZNF281, ZNF300, ZNF343, ZNF35, ZNF410, ZNF423, ZNF432, ZNF454, ZNF484, ZNF485, ZNF497, ZNF502, ZNF530, ZNF589,
ZNF607, ZNF613, ZNF614, ZNF658, ZNF711, ZNF76, ZNF83, ZNF875, ZSCAN31

Genes annotated directly: enables, IBA (17):
PGBD1, F7BCI1, MAZ, PGBD2, MYRF, SAFB, CHCHD2, MYRFL, ZNF438, ZNF451, JMJD4, MYBBP1A, RAG2, SNAPC1, ZNF316, A0A1D5QVX7, LOC694388

Genes annotated directly: enables, IBA; IEA (6):
- POU2AF2 (POU class 2 homeobox associating factor 2)
- HLX (H2.0 like homeobox)
- CSRNP1 (cysteine and serine rich nuclear protein 1)
- RAG1 (recombination activating 1)
- CSRNP3 (cysteine and serine rich nuclear protein 3)
- CSRNP2 (cysteine and serine rich nuclear protein 2)
